# Muscle fiber necrosis

Organism: Homo sapiens
Source: DisGeNET, all sources
Class: Pathologic Function

Score 0.1 to 0.3 (7):
- ACTA1 (actin alpha 1, skeletal muscle)
- COL6A1 (collagen type VI alpha 1 chain)
- COL6A2 (collagen type VI alpha 2 chain)
- COL6A3 (collagen type VI alpha 3 chain)
- POLG (DNA polymerase gamma, catalytic subunit)
- SGCG (sarcoglycan gamma)
- TWNK (twinkle mtDNA helicase)

UMLS: C1850848
